GO term: detection of stimulus involved in sensory perception
Species: Danio rerio
Database: Gene Ontology annotations
Description: The series of events involved in sensory perception in which a sensory stimulus is received and converted into a molecular signal.
Identifier: GO:0050906
Synonyms: sensory detection of stimulus; sensory perception, sensory transduction of stimulus; sensory perception, stimulus detection; sensory transduction
Parent terms: is a detection of stimulus; part of sensory perception
Child terms with annotated genes: detection of chemical stimulus involved in sensory perception (118); detection of temperature stimulus involved in sensory perception (1); detection of light stimulus involved in sensory perception (9); detection of mechanical stimulus involved in sensory perception (14)
Aspect: biological process
Evidence codes: IEA electronic annotation

Genes annotated directly (3):
- ppef2b (protein phosphatase with EF-hand domain 2b): involved in, IEA
- ppef1 (protein phosphatase, EF-hand calcium binding domain 1): involved in, IEA
- ppef2a (protein phosphatase with EF-hand domain 2a): involved in, IEA

Further genes annotated to more specific terms (142):
bhlhe22, cdh16, chrna10a, chrna10b, gnat2, grik2, grm6b, lamc1, lhfpl5a, lhfpl5b, myo6b, myo7aa, or109-6, or21.49, or30bt1, or30bt3, or30bt5, or30bu1, or30bw1, or30bx1, or30by1, or30by2, or40a1, or41a1, or41a2,
or41a3, or42a1, or42a2, or42a4, or42a5, or42a6, or42a7, or42a8, or42a9, or42b1, or42b2, or42c1, or42d1, or42d2, or42d3, or42e2, or42e3, or55a1, or55a2, or55a3, or55a4, or55c1, or55d1, or60a1, or61a1,
or61b1, or61c1, or61c2, or61c3, or62a1, or62a2, or62a3, or62b1, or62b2, or62b3, or62b4, or62b5, or62c1, or62c2, or62c4, or62c5, or62c6, or63b1, or63b2, or63h1, or64a1, or64b1, or64b3, or64b4, or64c1,
or64d1, or64e1, or64f1, or64g1, or64g2, or6at1, or70a11, or70a13, or70a14, or70a15, or70a16, or70a3, or70a4, or70a5, or70a7, or70a8, or70b1, or71aq1, or71aq2, or71ar1, or71as1, or71as2, or71at1, or80a1, or80a10,
or80a11, or80a13, or80a2, or80a3, or80a4, or80a5, or80a6, or80a7, or80a8, or80a9, or90a1, or90b2, or90d2, or90d3, or90j1, or91a1, or91a3, or92a2, or92a4, or92a7, or95a1, ora3.1, panx1b, pcare1, pcdh15a,
pcdh15b, si:ch73-167i17.6, si:dkey-92k1.9, sox2, taar13c, tas2r201.1, tas2r202, tas2r203, tas2r3, tmc1, tmc2a, tmc2b, tmem120aa, tmem132e, tomt, vmn2r1, zgc:194312
